Gene list: Zika Virus Infection
Species: Homo sapiens
Database: Harmonizome dataset DisGeNET Gene-Disease Associations
Link: https://www.disgenet.org/browser/0/1/0/C0276289
Set type: disease
Association: gene-disease associations curated from genetic association studies
Measurement: genetic association by data aggregation from genome-wide association and other genetic association studies

Genes (181):
PAX7, SOD2, MOGS, IRF1, MIB1, PPIP5K1, IVNS1ABP, RAF1, FCGR3A, IFIH1, FGF2, PLAAT4, ARTN, BCL2, SELP, F11R, NLRP3, KRAS, EIF4G1, TWIST2, LAMP1, CH25H, ROBO3, C19orf53, SOAT1,
STAT5B, SMPD3, TICAM1, ITPA, CAPRIN1, STAT5A, ZBP1, IFNGR1, TRIM56, TLR3, INSRR, SART3, CD40LG, CCL2, SMOX, MSI1, STAT1, CUX1, G3BP1, FOXD3, DCX, HLA-E, MAP1LC3B, IFI16, NTPCR,
RPE, CASP3, INSR, MSX1, EDC3, FCGR3B, UPF1, AGRP, IL1B, TUBB3, STAT2, TRIM69, F3, MAP3K11, TYRO3, SRL, SLFN11, IFNA13, PIK3CG, HMOX1, IRF3, PAF1, RSAD2, ISYNA1, IFNL2,
COL11A2, XRN1, FMR1, CCL5, PCM1, DHX9, PDIA3, ALB, TFRC, RIPK3, LCN2, GDNF, RASSF1, ZC3H12A, AP2A1, NFE2L2, WIPF2, PTPN11, EIF4G2, VAC14, RIGI, AXL, B3GAT1, TXN, TRPV4,
PARP12, CASP1, PIK3CD, GNE, PIK3CB, LTBR, IDO1, TFAP2A, DDX6, TP53, ATF4, LOC105371045, PHAX, PARP1, IFNAR2, CD48, IFITM3, ERVW-1, IL1A, TNF, RIPK1, STING1, NR1I2, MAVS, HSPA4,
CAT, BMP6, GAPDH, CXCL11, HSP90B1, ADAR, CD24, SARDH, CHML, ADM, NUFIP2, DDIT4, EIF5A, EZH2, GABPA, HAVCR1, MDM2, WWTR1, AGO2, IFIT1, CD14, ALDH5A1, CXCL10, APOBEC3C, LAMC2,
IFNB1, IFNA1, CEP131, HNRNPA2B1, HNRNPD, MFSD2A, HPR, PARD3, MAPK1, CXCL9, CXCL2, SAT1, PHGDH, NEURL3, OAS3, IFNL1, PIK3CA, EPHB2, ISG15, ATM, TAC3, DDX3X, STAT3, SOX2, CCL8,
CHCHD2, ATG16L1, IFNAR1, CSF2, KPNA6, IL6
